# D-amino acid catabolic process

Organism: Candida tropicalis MYA-3404
Source: Gene Ontology annotations
Aspect: biological process
Evidence codes: IEA electronic annotation

The chemical reactions and pathways resulting in the breakdown of D-amino acids, the D-enantiomers of amino acids.

Genes annotated directly (1):
- CTRG_02569 (uncharacterized protein): acts upstream of or within, IEA

Identifier: GO:0019478
Synonyms: D-amino acid breakdown; D-amino acid catabolism; D-amino acid degradation
Parent terms: is a amino acid catabolic process; is a non-proteinogenic amino acid catabolic process
